Organism: Mus musculus
Source: miEAA, miRBase Seed family mature

microRNAs (1):
- mmu-miR-7019-3p

microRNA set: CACCUUG
